# PMC8497275-41388 2021 1985 MOESM9 ESM.xlsx-ER Targets ER-SRC3-RAC1 sites-Nearest Ensembl NCOA3

Organism: Homo sapiens
Source: Enrichr library Rummagene transcription factors
Set type: gene sets mined from supplementary tables of open-access papers
Resource: https://rummagene.com/

Genes (269):
AXIN1, SNX31, PGPEP1L, SLC37A1, NUTM2D, TBKBP1, SLC1A2, STC1, ANXA9, SUCO, PLIN5, RAB31, COL18A1, LYZL1, MICAL2, BCAR3, LYZL2, EMX1, GPR68, ANKRD29, MGP, PNOC, DNMBP, ARL3, BATF,
SYNE3, PRSS23, RERG, PRG4, ITPK1, CALCR, BCL11B, HES1, PRDM1, SPATA9, PKIA, ST8SIA6, NR2F2, PTPRG, TSHZ2, SYNJ2, GREB1, ATP6V1C2, ELF3, PPCDC, MPPED2, SHB, SPATS2L, DHRS3, SIDT2,
EPB41L1, GNA14, RARA, PGR, EGR3, MAFB, SLITRK1, CD9, RHOBTB3, SLC1A1, SUSD4, GSG1L, GSE1, ABCB4, NUTM2E, FHL2, SMOC1, AP1B1, USP25, UPK3A, TGIF2, NUTM2A, SPINK4, PRB3, XBP1,
CASP7, TPBG, HCK, CUEDC1, CCN5, TOB1, SPTBN2, WDR93, NUTM2G, SIAH2, NRP1, GAB4, PRB4, USP6, CDH1, RASEF, ABAT, SLC7A2, PFDN4, ACSS1, SYPL1, KCNK5, AGR3, SELENON, KCNC1,
B3GALNT1, SYT6, JAK1, PRH2, SEPTIN9, WWP2, MYBPC1, UMODL1, TSKU, SLC37A3, ST8SIA4, CD22, OTOL1, SOX3, GAB2, MGST2, KCTD6, B4GALNT2, TMED8, NRG3, ELF1, DHRS2, RUNX2, P2RY2, TMPRSS2,
PKP4, P2RY1, TBCA, B4GALNT3, HEG1, TPD52L1, DEPTOR, STK24, TMED10, SLC25A24, CXXC5, MAOA, ABHD2, ENTPD3, STEAP4, CELSR2, ARRB1, CELSR1, SETD7, CHPT1, B3GNT3, P2RX4, SNX10, NHERF1, SVIL,
HAAO, A4GALT, MREG, MED9, DEGS2, SIGLEC15, TIAM1, TGM2, UST, NCMAP, PRH1, RAB30, PACS1, TMEM210, MANEAL, KCNK6, SLC29A3, ECE1, CYP24A1, BMPER, ADCY9, RAPGEF4, DOP1B, IGFBP4, PRB2,
TRMU, KLF4, SCARB1, C1QTNF6, NAT9, PBX1, LAMA3, DLC1, NUTM2B, SUSD2, NIPAL3, USP40, CXCL12, SHOC1, LRIG1, PLGRKT, TLE3, TNS3, PKIB, RAPGEFL1, ARHGEF10L, PSD4, INHBB, CACNG4, FGFR2,
BCL2, SASH1, FMN1, CHD9, JARID2, GADD45B, TFAP2C, MCCC2, UHRF1, SENP8, ZMIZ1, USP32, PLAAT3, PODXL, FOXC1, LONRF2, MPHOSPH6, PRB1, TMPRSS11A, SYCP3, ASB13, MBNL3, MERTK, AKAP1, PLOD2,
ZIC3, AMZ1, OSGIN1, FOS, HEY2, FOXK1, SYNDIG1, SYT1, SMS, JAK2, ZC3H4, CCND1, PDHB, NRIP1, SCIN, TMEM229B, KAZN, ADRB1, KCNK15, SMAD7, NUTM2F, TFCP2L1, PLEKHF2, ADRA2C, SBNO2,
P2RX7, UXS1, FOXN1, KDM4B, ABCA4, EEIG1, TFF1, NAV2, DMRT2, AQP3, ARHGEF26, DOK7, SPATA7, ANKRD2, WSB1, ENPP2, SPINK1, RHOB, CILP2

Study: PMC8497275
